ACACB
Homo sapiens, miEAA, NPInter mature

microRNAs (32):
- hsa-miR-1204
- hsa-miR-1236-3p
- hsa-miR-1238-3p
- hsa-miR-125b-2-3p
- hsa-miR-149-3p
- hsa-miR-184
- hsa-miR-299-3p
- hsa-miR-30b-3p
- hsa-miR-3145-3p
- hsa-miR-3150a-3p
- hsa-miR-3160-3p
- hsa-miR-3162-5p
- hsa-miR-3173-3p
- hsa-miR-3183
- hsa-miR-324-3p
- hsa-miR-378a-3p
- hsa-miR-378b
- hsa-miR-378c
- hsa-miR-422a
- hsa-miR-4270
- hsa-miR-4279
- hsa-miR-4300
- hsa-miR-433-3p
- hsa-miR-494-3p
- hsa-miR-496
- hsa-miR-500a-3p
- hsa-miR-501-3p
- hsa-miR-619-3p
- hsa-miR-744-3p
- hsa-miR-765
- hsa-miR-920
- hsa-miR-96-3p
